# long-chain fatty acid biosynthetic process

Organism: Schizosaccharomyces pombe
Source: Gene Ontology annotations
Aspect: biological process
Evidence codes: IBA biological aspect of ancestor; IDA direct assay; IEA electronic annotation; IMP mutant phenotype

The chemical reactions and pathways resulting in the formation of a long-chain fatty acid. A long-chain fatty acid has an aliphatic tail containing 13 to 22 carbons.

Genes annotated directly (3):
- lsd90 (protein Lsd90): involved in, IMP PMID:18079165
- fas1 (fatty acid synthase beta subunit Fas1): involved in, IDA PMID:9693066; IBA; IEA
- fas2 (fatty acid synthase alpha subunit Fas2): involved in, IMP PMID:11470243; IDA PMID:9693066; IEA

Complexes and other annotated entities (1):
- Fatty-acyl-CoA synthase: involved in, IDA PMID:9693066

Identifier: GO:0042759
Synonyms: long-chain fatty acid anabolism; long-chain fatty acid biosynthesis; long-chain fatty acid formation; long-chain fatty acid synthesis
Parent terms: is a long-chain fatty acid metabolic process; is a fatty acid biosynthetic process
Child terms with annotated genes: palmitic acid biosynthetic process (1)
